Cell type: pacemaker cardiomyocyte, heart
Species: Homo sapiens
Database: Human Reference Atlas ASCT+B tables
Located in: atrioventricular bundle
Organ: heart

Gene markers (2):
- GJC1 (gap junction protein gamma 1)
- HCN4 (hyperpolarization activated cyclic nucleotide gated potassium channel 4)
